Organism: Homo sapiens
Source: GenCC gene-disease validity submissions

Genes (1):
- LRP4 (LDL receptor related protein 4): limited (autosomal recessive, ClinGen) PMID:18957220 PMID:24234652; strong (autosomal recessive, Genomics England PanelApp); limited (autosomal recessive, Labcorp Genetics (formerly Invitae)) PMID:24234652; strong (autosomal recessive, PanelApp Australia) PMID:20381006 PMID:21471202

Disease: congenital myasthenic syndrome 17
Identifier: MONDO:0014578
